Facial Pain
Homo sapiens, Harmonizome dataset CTD Gene-Disease Associations

Link: http://ctdbase.org/detail.go?type=disease&acc=MESH:D005157
Set type: disease
Association: gene-disease associations by manual literature curation
Measurement: association by literature curation

Genes (69):
NGF, ICAM1, ARHGAP5, JUN, BNIP3, VCAM1, NPY, CCNL1, TUBA4A, NOS1, CLK1, TP53, HOMER1, BAX, CASP3, YWHAE, SFPQ, CCR5, PLEKHG1, CCNA2, TMPO, HPDL, U2SURP, PPP1R1B, ZNF207,
NFKBIA, IL1B, CX3CL1, BAG3, BDNF, FADD, RRP7A, S100A4, IL6, ADAT2, APOLD1, GSK3B, MOG, ING2, GRIN2B, FGFR1, STX12, SUMF1, IFNG, FDFT1, TRIM13, SMC6, DCAF8, UBR4, FOS,
PRKCE, CASP6, CCL2, SERPINE1, VPS13A, PTK2, CXCL8, CYBB, EGR1, FAS, PCSK2, PNISR, BIRC2, SATB2, IL2, MR1, CFLAR, TMEM163, ITGB7
